GO term: nucleic acid metabolic process
Species: Homo sapiens
Database: Gene Ontology annotations
Description: Any cellular metabolic process involving nucleic acids.
Identifier: GO:0090304
Parent terms: is a nucleobase-containing compound metabolic process; is a macromolecule metabolic process
Child terms with annotated genes: DNA metabolic process (675); RNA metabolic process (1698); nucleic acid biosynthetic process (1598); nucleic acid catabolic process (243)
Aspect: biological process
Further genes annotated only to more specific terms: 2266
Evidence codes: IC inferred by curator; IDA direct assay; IMP mutant phenotype; ISS sequence or structural similarity

Genes annotated directly (7):
- O00370: involved in, IDA PMID:8945517
- DXO (decapping exoribonuclease): involved in, ISS
- ANKLE1 (ankyrin repeat and LEM domain containing 1): involved in, IC PMID:22399800
- ENPP1 (ectonucleotide pyrophosphatase/phosphodiesterase 1): involved in, IDA PMID:22285541
- SETMAR (SET and mariner transposase domain methyltransferase): involved in, IMP PMID:22231448
- EXD2 (exonuclease 3'-5' domain containing 2): involved in, IDA PMID:26807646
- PDE12 (phosphodiesterase 12): involved in, IDA PMID:22285541
